Hyperprolactinemia
Homo sapiens, Enrichr library Jensen DISEASES

Set type: genes associated with a disease
Resource: http://diseases.jensenlab.org/

Genes (16):
- SST (somatostatin)
- DDC (dopa decarboxylase)
- POMC (proopiomelanocortin)
- SHBG (sex hormone binding globulin)
- PRLR (prolactin receptor)
- VIP (vasoactive intestinal peptide)
- MEN1 (menin 1)
- INS (insulin)
- GNRH1 (gonadotropin releasing hormone 1)
- CNTN5 (contactin 5)
- IGF1 (insulin like growth factor 1)
- GHRH (growth hormone releasing hormone)
- HTR2A (5-hydroxytryptamine receptor 2A)
- PRL (prolactin)
- DRD2 (dopamine receptor D2)
- TH (tyrosine hydroxylase)
